Transcription factor: TGIF2LX (TGFB induced factor homeobox 2 like X-linked)
Species: Homo sapiens
Database: ChEA3 tissue library, endocrine glands
Content: genes co-expressed with the factor in samples of this tissue

Co-expressed genes (300):
RP4-633H17.2, AC093084.1, RP11-1072N2.4, ATP5F1AP4, MTCO2P7, AC008069.2, KRT38, MTND4P27, MTATP6P24, RP11-109M19.4, KRTAP2-4, CR848007.5, TGIF2LY, RP11-728D14.6, RP11-131K17.1, RP11-85D18.1, MTND4P34, MTCYBP10, OR12D1, FYTTD1P1, SLC25A5P9, RP11-399F4.1, RP11-1E11.1, ATG3P1, RP11-570J4.2,
RP5-836E8.1, MTCO2P31, OR4K6P, NDUFA5P10, MTCO3P18, EXOC7P1, OR2J2, RP11-146D12.5, OR7E33P, ARL5AP4, OR4K7P, ISCUP1, NFU1P2, UGT1A2P, MTND2P22, MTND1P29, PRELID3BP7, HIGD1AP2, GRAMD4P4, NENFP3, RP11-815I22.1, RP11-648M2.1, RP13-619I2.2, RP11-744K17.3, MTCO3P24,
OR8Q1P, RP11-471G13.5, CTD-2045M21.1, AC103563.3, AC139712.1, MTCO3P7, MRPL50P1, AC013442.1, OR2H4P, RP11-756P10.7, E2F6P4, RP11-10A7.1, PRAMEF33, OR14J1, RPEP1, OR5V1, RP11-433A19.2, RP11-378I6.3, AC073464.6, OR2B4P, RPL17P11, RPL32P14, MTCYBP8, RP1-139D8.6, EIF2AP4,
RP11-638D14.1, OR9Q2, GREM1, RP11-126O22.5, RP11-568J23.7, RP11-274M17.2, HMGB3P18, RP11-169D4.4, ZNF101P1, AC092646.1, RP11-157E21.3, OOSP1P1, MTCO1P7, MRPS33P4, QTRT1P1, OR13K1P, GAPDHP57, RPL17P49, RP11-555K2.2, RP11-566F5.1, SALL4P1, AC134915.1, CTC-534B23.1, BCRP9, HMGB3P13,
RP11-757O6.7, OR8B8, TCP11X1, OR4K8P, DUX4L12, CD24P2, KRTAP4-4, OR2U1P, RP11-810K23.6, NF1P5, HES3, RP3-377O6.2, DUX4L10, DUX4L11, DUX4L14, DUX4L15, RP11-1E11.2, OR8X1P, RP11-170L3.2, CTC-327F10.1, RP11-157E21.2, MTCO3P1, RP11-505K1.1, BRWD1P1, OR10H5,
RP11-305F5.2, MTCYBP31, MTND4LP18, OR4E2, EXOSC3P2, AP000889.2, AC007394.3, MUPP, CABYRP1, HOXD13, OR7A3P, OR4C7P, RP11-35D5.4, HAUS4P1, AC009518.3, RP4-724P12.2, RP11-63N3.2, PIGCP2, RP11-323C15.1, OR51F4P, RP11-47G4.1, OR8B1P, OR10Q2P, UGT1A3, CRYGA,
CTC-360J11.5, MTCYBP13, RP11-403N16.5, RP11-205M3.1, GS1-383H3.6, KRTAP4-1, TRMT112P4, OR9K2, OR8A3P, AC011225.1, OR2AQ1P, RP1-209B9.2, RP11-753E22.2, RP11-758H6.1, RP5-884M20.4, RPL37P21, RP11-715L17.1, RP11-782E2.2, CTD-2533K21.3, RP11-775E10.1, GS1-410F4.5, RP4-775C13.2, RP1-43O17.1, EIF4EBP2P1, TMEM183AP1,
OR4K16P, HMGB1P36, SYF2P1, AC009965.1, TAAR2, ZACNP1, MTCO2P23, AE000658.25, RP11-378N18.1, RP11-467I20.4, RP11-323I14__A.1, SSU72L2, RBMY1J, RP11-646J21.7, RP11-173D3.3, FAM8A2P, TSPY17P, OR4A47, CTD-2210A23.1, RP11-179H18.8, TCP11X3P, ABC13-48559800H2.2, RPL30P9, MTND4P1, BCAS2P3,
RP11-1137G4.4, KRT43P, OR4A19P, RPL30P12, OR2T27, RP11-97I14.1, OR4D2, OR8I2, RP11-386B1.1, RP11-290L1.7, RP3-450M14.1, HSFY4P, OR6C71P, KB-1582A10.1, GARS1P1, RP11-44K6.5, CTD-2535P7.1, RP11-548K12.12, MTND4LP20, OR4K15, IFNL3, RP11-324E6.4, OR10D5P, OR9M1P, RP11-157B13.13,
RP11-157B13.3, CTD-2160D9.1, OR11G1P, OR6C70, RP11-408E1.1, RP11-715F3.1, RP11-621H8.1, CTD-2314B22.2, RP1-136J15.1, RP5-998G20.1, OR4A21P, GOT1L1, SAGE3P, CTA-415G2.2, OR51S1, MC3R, AC123900.2, OR51T1, MTCO2P24, CARS1P1, OR4K13, CNOT4P1, GAPDHP53, HMGN1P16, RP11-97F8.1,
AC062016.3, CTD-2613O8.1, DEFB123, EXTL2P1, RP5-1024G6.9, OR5D2P, NIFKP8, OR13C7, RP11-372K20.1, OR4A8, OR2M2, RP11-158C21.3, KRTAP4-9, OR4K5, RP11-226P1.1, OR4D7P, RP11-362A1.2, CH17-53B9.4, SPRR2G, PRAMEF22, NDFIP1P1, RPL23AP54, RP11-232D9.4, RP11-52M17.1, RP3-419C19.3,
AC133551.1, SQSTM1P1, CTD-2343P13.1, FRG2MP, HAO1, AC062016.2, RP11-89M20.1, VN1R7P, RP11-344N17.6, FBP2P1, BNIP3P2, CTD-2345H1.1, RP11-34P1.4, RP11-474C8.3, HMGN1P5, RP11-250H24.7, RP11-56P9.4, RP11-506B6.5, OR1E2, AC004866.3, CA5AP1, MIX23P2, MEMO1P5, PRNT, VN1R8P
